Compound: Phenserine
Species: Homo sapiens
Database: DSigDB
Evidence: ChEMBL activity

Targets (3):
- ALDH1A1 (aldehyde dehydrogenase 1 family member A1): Potency 11220.2 nM
- EHMT2 (euchromatic histone lysine methyltransferase 2): Potency 15848.9 nM
- MAPT (microtubule associated protein tau): Potency 31622.8 nM
